Organism: Danio rerio
Source: Gene Ontology annotations
Aspect: biological process
Evidence codes: IBA biological aspect of ancestor; IGI genetic interaction; IMP mutant phenotype

Genes annotated directly (7):
- ankrd13a (ankyrin repeat domain 13A): involved in, IBA
- ankrd13b (ankyrin repeat domain 13B): involved in, IBA
- ankrd13d (ankyrin repeat domain 13D): involved in, IBA
- lrp2a (low density lipoprotein receptor-related protein 2a): acts upstream of or within, IMP PMID:35979861
- mib1 (MIB E3 ubiquitin protein ligase 1): acts upstream of or within, IMP PMID:19056830
- notch1a (notch receptor 1a): acts upstream of or within, IGI with ZFIN:ZDB-MRPHLNO-041207-4, ZFIN:ZDB-MRPHLNO-041207-7 PMID:19056830
- ocrl (OCRL inositol polyphosphate-5-phosphatase): acts upstream of or within, IMP PMID:35979861

Further genes annotated to more specific terms (12):
aak1b, bicd1a, bmp2k, ccdc32, flot1a, hip1, hspa8, iqsec3a, iqsec3b, rnf216, smap1, unc119a1

GO term: regulation of receptor-mediated endocytosis
Any process that modulates the frequency, rate or extent of receptor mediated endocytosis, the uptake of external materials by cells, utilizing receptors to ensure specificity of transport.
Identifier: GO:0048259
Synonyms: regulation of receptor mediated endocytosis
Parent terms: is a regulation of endocytosis; is a regulation of vesicle-mediated transport
Regulates: regulates receptor-mediated endocytosis
Child terms with annotated genes: regulation of receptor internalization (8); positive regulation of receptor-mediated endocytosis (3); negative regulation of receptor-mediated endocytosis (4); regulation of clathrin-dependent endocytosis (5)
